# TBA (M108)

Organism: Homo sapiens
Source: Blood transcription modules (Li and others, 2014)

Genes (11):
ASCL2 CDCA7 MISP MUC3B AXIN2 RNF43 EHF GPX2 EPHB2 TSPAN8 CEACAM5
